GO term: F-actin monooxygenase activity
Species: Rattus norvegicus
Database: Gene Ontology annotations
Description: Catalysis of the reaction: L-methionyl-[F-actin] + NADPH + O2 + H+ = L-methionyl-(R)-S-oxide-[F-actin] + NADP+ + H2O.
Identifier: GO:0120501
Parent terms: is a oxidoreductase activity, acting on paired donors, with incorporation or reduction of molecular oxygen, NAD(P)H as one donor, and incorporation of one atom of oxygen
Aspect: molecular function
Evidence codes: IEA electronic annotation; ISO sequence orthology; ISS sequence or structural similarity

Genes annotated directly (3):
- Mical3 (microtubule associated monooxygenase, calponin and LIM domain containing 3): enables, IEA
- Mical1 (microtubule associated monooxygenase, calponin and LIM domain containing 1): enables, IEA; ISS; ISO
- Mical2 (microtubule associated monooxygenase, calponin and LIM domain containing 2): enables, IEA; ISS; ISO
